# MAX_ENCODE

Organism: Homo sapiens
Source: Enrichr library ENCODE and ChEA Consensus TFs from ChIP-X
Set type: target genes near binding peaks of a transcription factor in ChIP experiments

Genes (2073):
AASDH, AATF, ABCA1, ABCA17P, ABCA3, ABCB10, ABCB6, ABCC4, ABCE1, ABHD17B, ABRAXAS1, ACAD9, ACADSB, ACAP3, ACAT1, ACBD5, ACOT7, ACTMAP, ACVR2B, ACY1, ADAM15, ADAMTS17, ADAMTS6, ADAR, ADAT1,
ADAT2, ADCK1, ADCK5, ADH5, ADK, ADNP, ADSL, ADSS2, AEBP2, AEN, AFF4, AFG2A, AGFG2, AGPAT5, AGTPBP1, AHCYL2, AHI1, AIMP2, AIP, AK2, AKAP1, AKAP10, AKAP11, AKR1A1, AKT1S1,
ALDH18A1, ALDH4A1, ALG13, ALG2, ALG3, ALG8, ALKBH2, ALYREF, AMD1, AMDHD2, AMPD2, ANAPC1, ANAPC10, ANAPC11, ANAPC13, ANAPC5, ANAPC7, ANGEL1, ANKRA2, ANKRD12, ANKRD28, ANKRD37, ANKRD40, ANLN, ANP32B,
ANXA6, AP1AR, AP1S2, AP3D1, AP3M1, AP3S1, AP4B1, AP4M1, AP5Z1, APBB3, APEH, APEX1, APRT, ARB2A, ARF4, ARF6, ARFGAP3, ARHGDIA, ARID2, ARL3, ARL4A, ARMC5, ARMC6, ARPC5L, ARRB2,
ARRDC2, ARSK, ARV1, ASPH, ASPSCR1, ATAD2, ATAD3A, ATF1, ATF5, ATF6, ATF7IP, ATG12, ATG14, ATG2B, ATG3, ATG5, ATIC, ATL3, ATOSB, ATP5F1E, ATP5MC1, ATP5MC2, ATP5MK, ATP5PB, ATP6V0B,
ATP6V0D1, ATP6V0E1, ATP6V1A, ATP6V1C1, ATP6V1D, ATP6V1H, ATPAF2, ATPSCKMT, ATR, AUP1, AURKB, AVPI1, AZIN1, B3GALNT2, B3GAT3, B4GALT2, BABAM2, BAG2, BANF1, BAX, BAZ1A, BCAS3, BCKDHA, BCL2L11, BCL7B,
BCL7C, BCS1L, BFAR, BHLHE40, BIRC5, BIRC6, BLCAP, BLM, BLOC1S3, BLOC1S6, BMP2K, BMS1, BNIP1, BNIP3L, BOD1, BOLA1, BOP1, BORA, BPTF, BRCA2, BRD10, BRD8, BRD9, BRIX1, BSG,
BTBD7, BUB1B, BUB3, BUD23, BUD31, BYSL, C10orf88, C15orf61, C19orf48P, C1QBP, C2CD2, C6orf52, C9orf43, CABIN1, CACTIN, CACYBP, CAD, CAGE1, CAMKK1, CAMLG, CAND1, CANX, CAPN7, CAPRIN1, CARF,
CARNMT1, CARS2, CASP2, CATSPERD, CBX5, CC2D1A, CCAR1, CCDC107, CCDC124, CCDC126, CCDC137, CCDC18, CCDC180, CCDC191, CCDC47, CCDC6, CCDC61, CCDC77, CCDC85B, CCDC85C, CCDC86, CCDC88C, CCDC9, CCNB1, CCNE2,
CCNT1, CCT2, CCT3, CCT4, CCT5, CCT6A, CCT7, CCT8, CD164, CD320, CD55, CDC123, CDC20, CDC7, CDC73, CDCA4, CDCA7L, CDCA8, CDIP1, CDK4, CDK5R1, CDK5RAP3, CDK7, CDV3, CEBPB,
CEBPZ, CELSR3, CENPF, CENPM, CENPP, CENPS, CENPU, CEP104, CEP295, CEP55, CEP63, CEP83, CEP95, CETN3, CFAP20, CFAP57, CFDP1, CFL1, CHCHD4, CHCHD6, CHMP3, CHP1, CHRAC1, CHST12, CHTF8,
CIPC, CIRBP, CISD1, CISD2, CITED2, CKLF, CKLF-CMTM1, CKS1B, CLCN7, CLHC1, CLK2, CLN3, CLN6, CLNS1A, CLPP, CLTC, CLUH, CMSS1, CMTR2, CNBP, CNDP2, CNNM2, CNOT10, CNOT4, CNOT6,
CNOT8, CNOT9, CNPPD1, CNPY2, CNPY3, CNST, CNTD1, COA3, COA4, COA7, COG4, COG8, COIL, COMMD10, COMMD3, COMMD8, COMMD9, COMTD1, COPS7A, COQ4, COQ8A, COX10, COX18, COX20, COX5A,
COX7A2L, CPSF1, CRCP, CREB3L4, CREBRF, CRELD1, CRLS1, CRY1, CRY2, CS, CSE1L, CSTF2, CSTF2T, CSTF3, CTC1, CTDP1, CTDSP1, CTPS1, CTSA, CTSC, CTU2, CUL4A, CUL5, CUTA, CUX1,
CYB561, CYCS, CYP20A1, CYRIB, DANCR, DARS1, DAZAP1, DBF4, DBI, DBP, DCAF11, DCAF13, DCAF17, DCAF4, DCK, DCLRE1B, DCLRE1C, DCPH1, DCPS, DCTN5, DCTPP1, DCUN1D4, DDX1, DDX10, DDX11,
DDX18, DDX19A, DDX20, DDX21, DDX31, DDX39A, DDX39B, DDX3X, DDX41, DDX42, DDX46, DDX5, DDX50, DDX51, DDX54, DDX55, DDX56, DEGS1, DENND6A, DEPDC7, DFFA, DFFB, DGAT2, DGUOK, DHCR7,
DHDDS, DHODH, DHPS, DHRS13, DHX15, DHX33, DHX34, DHX35, DHX37, DHX40, DHX9, DIABLO, DIAPH1, DIDO1, DIMT1, DIS3, DKC1, DLX2, DMAC2L, DNA2, DNAAF10, DNAAF19, DNAAF2, DNAAF5, DNAJA2,
DNAJA3, DNAJB9, DNAJC1, DNAJC11, DNAJC16, DNAJC2, DNAJC30, DNAJC8, DNAJC9, DNLZ, DNPH1, DOHH, DOLK, DOP1A, DPAGT1, DPH1, DPH2, DPH5, DPH6, DRC9, DRG2, DTWD1, DTYMK, DUS3L, DUSP1,
DUSP14, DUSP28, DUSP7, DVL2, DYM, DYNC2I2, DYRK1A, DYRK3, E2F1, E2F3, E2F5, E2F6, EAF2, EARS2, EBAG9, EBNA1BP2, ECE2, ECSIT, EEF1AKMT3, EEF1B2, EEF1D, EEF1E1, EEF2, EEF2K, EFTUD2,
EGLN2, EHD1, EIF1AD, EIF2B1, EIF2B3, EIF2B5, EIF2S1, EIF2S3, EIF3A, EIF3B, EIF3D, EIF3E, EIF3J, EIF3K, EIF4A1, EIF4B, EIF4E, EIF4E2, EIF4EBP1, EIF4ENIF1, EIF4G1, EIF4H, EIF5A, EIF5A2, EIF5B,
ELAC2, ELAVL3, ELOVL3, ELP2, EMC1, EMC2, EME1, EMG1, EML4, ENKUR, ENO1, ENO1-AS1, ENOPH1, ENTR1, ENY2, EP400P1, EPB41L4B, EPC1, EPOP, EPRS1, ERAP1, ERCC6, ERCC8, ERI1, ERP29,
ERRFI1, ESCO1, ESF1, ETF1, ETFA, ETS2, EXD1, EXOSC2, EXOSC5, EXTL2, EZH1, EZH2, FAABTP, FABP5, FADS1, FAF1, FAHD1, FAM162A, FAM174C, FAM216A, FAM222A, FAM3C, FAM76A, FANCB, FANCF,
FANCI, FARS2, FARSB, FASN, FASTKD2, FASTKD3, FASTKD4, FBF1, FBL, FBXL20, FBXO30, FBXO32, FBXW2, FBXW8, FDX2, FDXACB1, FEN1, FGFBP3, FITM2, FLAD1, FLCN, FLJ42351, FMC1, FMNL3, FNBP4,
FNIP1, FNTB, FOSL1, FOSL2, FOXJ3, FOXK2, FOXN2, FOXO3, FOXP4, FOXRED2, FPGS, FRAT2, FTSJ1, FUNDC2, FUT2BP, G3BP1, G6PC3, GABPB1, GABPB1-IT1, GAR1, GARS1, GART, GAS5, GCN1, GCSH,
GDAP2, GDI2, GEMIN4, GEMIN5, GEMIN6, GEMIN7, GEMIN8, GET4, GFM1, GFOD1, GGA1, GGA2, GGACT, GID4, GINS3, GIPC1, GIT1, GLOD4, GLRX2, GLRX5, GLS, GLUD1, GLYR1, GMFB, GNB1L,
GNL2, GNL3, GNL3L, GNPNAT1, GNS, GOLGA5, GOLIM4, GOLT1B, GORASP2, GPALPP1, GPATCH4, GPBP1, GPHN, GPN3, GPR137C, GRK4, GRN, GRWD1, GSPT1, GSR, GSTCD, GTF2A1, GTF2F2, GTF2H1, GTF2H3,
GTF3A, GTF3C2, GTF3C4, GTF3C6, GTPBP2, GTPBP4, GUF1, GUSB, HADHA, HADHB, HAGH, HAGHL, HARS1, HARS2, HAUS4, HBP1, HBQ1, HCFC1R1, HCFC2, HDAC2, HDAC4, HDGF, HEATR1, HEMK2, HERPUD1,
HERPUD2, HES1, HES4, HES6, HEXA, HEXA-AS1, HIF1A, HIGD2A, HILPDA, HINFP, HIRA, HIRIP3, HLCS, HLF, HLTF, HM13, HMGA1, HMOX2, HNRNPA1, HNRNPA1P10, HNRNPA3, HNRNPAB, HNRNPD, HNRNPDL, HNRNPF,
HNRNPH3, HNRNPK, HNRNPL, HNRNPR, HNRNPU, HNRNPUL1, HNRNPUL2, HPD, HPS3, HPS5, HSF1, HSF2, HSF2BP, HSP90AB1, HSPA4, HSPA9, HSPBAP1, HSPD1, HSPE1, HSPE1-MOB4, HSPH1, HTR5A, HTRA2, HUS1, IARS1,
ICAM5, ICE2, IDH3G, IFRD2, IFT140, IFT38, IGF2BP3, IKZF5, IL4I1, ILF3, ILK, IMMP2L, IMMT, IMP3, IMP4, IMPACT, IMPDH2, ING5, INO80, INO80C, INO80E, INPP5K, INSIG1, INSR, INTS1,
INTS12, IP6K1, IPMK, IPO13, IPO4, IPO7, IQCK, IRAK4, IRF2BP2, ISG20, ITPR1, IVNS1ABP, JADE2, JKAMP, JMJD6, JMY, JUNB, KAT5, KAT6A, KCTD5, KDM3A, KDM4C, KDM5A, KHDRBS1, KHK,
KIAA0586, KIAA1143, KICS2, KIF15, KIF20A, KIF23, KIF2A, KLF10, KLF11, KLF16, KLF5, KLF9, KLHDC3, KLHL12, KLHL17, KLHL21, KLHL28, KNOP1, KPNA1, KPNA3, KPNB1, KRI1, KRR1, KTI12, L2HGDH,
L3HYPDH, LACTB2, LAMP1, LAMTOR1, LAMTOR2, LAMTOR5, LAP3, LAPTM4B, LARS1, LCLAT1, LCMT2, LCORL, LDHA, LEKR1, LETMD1, LIG3, LIMD1, LIN54, LINC01465, LIPT1, LMLN, LMNB1, LNPEP, LOC100506023, LOC100630918,
LOC153684, LOC284023, LOC652276, LONP1, LPXN, LRP8, LRPPRC, LRR1, LRRC58, LRRC8A, LRRC8B, LRSAM1, LSG1, LSS, LTAP1, LTV1, LUC7L, LUC7L2, LUC7L3, LYAR, LYRM4, LZTFL1, LZTR1, M6PR, MACROD1,
MAD2L1, MAFG, MAGOHB, MAK16, MAN1A2, MAN1B1, MAN2C1, MAP4, MAP4K1, MAPDA, MAPK1, MAPK6, MAPKAPK5, MARCHF6, MARCHF8, MARS2, MAST2, MAT2A, MATCAP2, MATR3, MAX, MAZ, MBLAC2, MBTD1, MC1R,
MCCC1, MCCC2, MCEE, MCM2, MCM4, MCM7, MCM8, MCOLN1, MCRIP1, MCRIP2, MCUR1, MDH1B, MDH2, MDN1, MEA1, MECR, MED11, MED20, MED22, MEF2D, MEGF9, MEMO1, MEPCE, METAP1D, METTL1,
METTL13, METTL21A, METTL23, METTL3, METTL5, METTL8, MEX3A, MEX3C, MEX3D, MFAP1, MFAP3L, MFSD1, MFSD12, MGA, MGAT2, MGME1, MICAL2, MICU2, MIEF1, MIF, MIMS1, MINDY2, MIPEP, MIR1282, MIR17HG,
MIR320A, MIR3651, MIR3912, MIR4716, MIR762, MIR92B, MIRLET7I, MIS18BP1, MITD1, MIX23, MLLT1, MLXIP, MMAA, MMAB, MMACHC, MMS19, MND1, MNT, MON1A, MORC2, MORC3, MORF4L2, MOSPD2, MPDU1, MPHOSPH10,
MRFAP1, MRM1, MRM3, MRPL1, MRPL15, MRPL16, MRPL17, MRPL27, MRPL3, MRPL30, MRPL36, MRPL40, MRPL41, MRPL42, MRPL43, MRPL48, MRPL51, MRPL57, MRPS17, MRPS2, MRPS27, MRPS35, MRRF, MRTO4, MSL2,
MSTO1, MTCH1, MTCH2, MTDH, MTERF2, MTERF3, MTFP1, MTHFD1, MTHFD1L, MTHFD2, MTHFD2L, MTIF2, MTPAP, MTR, MTRR, MUC1, MVK, MXD1, MXD3, MXD4, MYBBP1A, MYCBP2, MYO19, MZT1, N4BP2,
NAA25, NAA38, NAA50, NABP1, NACA, NACC1, NADK, NADK2, NAF1, NAGK, NAGLU, NAGPA, NAMPT, NANP, NANS, NAPA, NARF, NARS1, NARS2, NAT10, NAT9, NBN, NCAPD2, NCBP1, NCBP2,
NCK1, NCKAP5L, NDC1, NDRG1, NDUFA11, NDUFA7, NDUFAF2, NDUFAF4, NDUFAF5, NDUFAF7, NDUFB9, NDUFS1, NDUFS6, NEK3, NEMP1, NEURL2, NFE2L1, NFE2L2, NFX1, NHLRC3, NHP2, NIFK, NIP7, NLE1, NLN,
NME1, NME1-NME2, NME2, NME6, NMRAL1, NOB1, NOC3L, NOC4L, NOCT, NOL10, NOL12, NOL6, NOL7, NOL8, NOLC1, NOM1, NOP10, NOP14, NOP16, NOP2, NOP56, NOP58, NPAS4, NPM1, NR1D1,
NR1D2, NR2C2AP, NR4A2, NR6A1, NRAS, NRBF2, NSUN2, NSUN5, NT5C, NT5DC3, NTHL1, NTMT1, NUAK2, NUCLEOLIN, NUDC, NUDCD1, NUDCD3, NUDT15, NUDT3, NUDT5, NUDT6, NUDT9, NUF2, NUFIP1, NUP153,
NUP155, NUP188, NUP205, NUP214, NUP35, NUP42, NUP50, NUP54, NUP58, NUP62, NUP85, NUP88, NUP93, NUP98, NUS1, NVL, NXT1, OBI1, ODAD4, ODC1, OGDH, OLA1, ORAI1, ORC2, OSER1,
OSGEP, OSTM1, OTUD1, OTULIN, OXLD1, PA2G4, PAAF1, PABPC1, PACRGL, PAICS, PAIP2, PAK1IP1, PALB2, PAN3, PANK1, PAPOLA, PARK7, PARL, PARP1, PARP3, PARP6, PAXBP1, PBLD, PBRM1, PBX3,
PC, PCBD2, PCBP1, PCBP1-AS1, PCED1A, PCID2, PCOTH, PDAP1, PDCD11, PDCD2L, PDCD6, PDCD6IP, PDE12, PDE8A, PDHB, PDIA4, PDIA5, PDK1, PDPR, PDSS1, PDXP, PEBP1, PEDS1, PELP1, PER1,
PER2, PER3, PET117, PEX10, PEX3, PFAS, PFKL, PFN1, PGD, PGK1, PGP, PGRMC2, PHB1, PHB2, PHF20, PHPT1, PI4KA, PIAS4, PIBF1, PICALM, PIF1, PIGL, PIGP, PIGU, PIGW,
PIK3IP1, PIK3R3, PIM3, PINX1, PIP4P1, PLEKHF2, PLEKHJ1, PLK1, PLK3, PMM2, PMPCA, PMS2, PMVK, PNISR, PNO1, PNPLA7, PNPO, PNPT1, POC1A, POGK, POGLUT1, POLD2, POLE3, POLE4, POLH,
POLI, POLR1A, POLR1B, POLR1C, POLR1E, POLR1F, POLR1G, POLR2I, POLR2L, POLR3A, POLR3B, POLR3D, POLR3E, POLR3G, POLR3H, POLR3K, POP1, POP7, POU2F1, PPA1, PPAN, PPAN-P2RY11, PPARGC1B, PPAT, PPIA,
PPID, PPIH, PPIL1, PPP1R13L, PPP1R14B, PPP1R15B, PPP1R3E, PPP2R3C, PPP4R3A, PPP4R3B, PPRC1, PPT1, PRADC1, PRCP, PRDX1, PRDX3, PRDX4, PRDX6, PRELID1, PRIM1, PRKAB1, PRKAR1B, PRKDC, PRMT2IP, PRMT3,
PRMT7, PRORP, PROSER1, PRPF19, PRPF3, PRR7, PRRC2C, PSMA5, PSMB10, PSMB3, PSMD5, PSMD7, PSMD9, PSME3, PSMG1, PSMG4, PSPH, PTBP1, PTCD2, PTCD3, PTDSS1, PTDSS2, PTEN, PTGES2, PTGES3,
PTGR2, PTMA, PTP4A1, PTP4A2, PTPDC1, PTPRS, PTRH2, PUF60, PUM1, PUM3, PUS1, PUS7, PUS7L, PUSL1, PVT1, PWP1, PWP2, PYCR1, PYCR2, PYCR3, QDPR, QSER1, QSOX2, QTRT1, QTRT2,
RAB21, RAB24, RAB34, RAB3GAP2, RAB4A, RAB6A, RABEPK, RABGGTB, RAD1, RAD17, RAD23A, RAD50, RAD51, RAD9A, RAD9B, RALGDS, RAMAC, RAN, RANBP1, RANBP2, RANGAP1, RAP1GDS1, RAPGEF3, RASAL2, RBBP4,
RBBP6, RBFA, RBKS, RBM14, RBM15, RBM15B, RBM18, RBM19, RBM28, RBM3, RBM4, RBM6, RCAN1, RCBTB1, RCC2, RCCD1, RCL1, RDH10, RECQL, REPIN1, RETREG2, REV1, REV3L, REXO2, REXO4,
RFC1, RFC3, RFC4, RFESD, RFX3, RGCC, RGS2, RHBDD1, RHEB, RHEBL1, RHOG, RIDA, RIOK1, RIOK2, RIOX2, RITA1, RMDN3, RMI1, RMND1, RMRP, RNASEH1, RNASEH2A, RNASEH2B, RNASEK, RNF13,
RNF130, RNF138, RNF145, RNF166, RNF44, RNFT2, RNH1, RNMT, RNPS1, RNU6ATAC, RPA2, RPAIN, RPF2, RPIA, RPL10, RPL10A, RPL11, RPL12, RPL13, RPL13A, RPL14, RPL18, RPL19, RPL21, RPL22,
RPL22L1, RPL23, RPL23A, RPL26, RPL27, RPL30, RPL31, RPL32, RPL35, RPL35A, RPL36A, RPL36AL, RPL37, RPL39, RPL4, RPL41, RPL5, RPL7, RPL7A, RPL7L1, RPLP0, RPLP2, RPP38, RPP40, RPRD1B,
RPS10, RPS11, RPS12, RPS13, RPS15A, RPS2, RPS20, RPS23, RPS24, RPS25, RPS27A, RPS28, RPS3A, RPS5, RPS6, RPS6KA5, RPS8, RPSA, RPUSD2, RPUSD4, RRAGC, RRP1, RRP12, RRP15, RRP1B,
RRP8, RRP9, RRS1, RSAD1, RSL1D1, RSL24D1, RUVBL1, RWDD1, RXYLT1, S100PBP, SAE1, SAMM50, SAP30, SASS6, SAYSD1, SC5D, SCAF11, SCAMP3, SCAND1, SCAP, SCARNA13, SCARNA16, SCD, SCFD2, SCN5A,
SCO2, SDAD1, SDC1, SDR39U1, SEC14L1, SEC23IP, SEC24A, SEC24D, SEC61A1, SEC61B, SECISBP2, SEH1L, SELENOH, SELENOS, SENP2, SEPHS2, SEPTIN11, SERBP1, SERF2, SERF2-C15ORF63, SERPINE1, SETD4, SETD6, SF3A2, SF3A3,
SF3B1, SF3B3, SFT2D2, SFT2D3, SFXN2, SFXN4, SGF29, SGMS1, SGO1, SGSM2, SGTA, SGTB, SH2D5, SH3GL1, SHC1, SHLD2, SHMT2, SHQ1, SIAH2, SIGMAR1, SIL1, SINHCAF, SIRAL1, SIRT1, SKA3,
SKIC3, SLBP, SLC12A2, SLC12A9, SLC16A1, SLC16A6, SLC19A1, SLC1A5, SLC20A1, SLC20A2, SLC22A4, SLC25A10, SLC25A13, SLC25A32, SLC25A33, SLC25A36, SLC25A38, SLC25A39, SLC25A40, SLC25A46, SLC25A5, SLC25A51, SLC26A2, SLC2A4, SLC30A1,
SLC30A5, SLC30A7, SLC33A1, SLC33A2, SLC35A4, SLC35A5, SLC35B2, SLC35C1, SLC35D4, SLC35E3, SLC35H1, SLC36A1, SLC37A4, SLC38A1, SLC38A12, SLC38A6, SLC39A1, SLC39A11, SLC39A13, SLC39A6, SLC39A8, SLC3A2, SLC44A1, SLC49A4, SLC50A1,
SLC60A2, SLC6A6, SLC6A9, SLC7A1, SLC7A5, SLC7A6OS, SLF2, SMAD2, SMAD3, SMARCAD1, SMARCC1, SMC2, SMC3, SMCR8, SMG7, SMIM12, SMIM19, SMYD2, SMYD5, SNAI1, SNAP29, SND1, SNHG1, SNHG10, SNHG20,
SNHG4, SNHG5, SNHG7, SNHG8, SNHG9, SNORA14B, SNORA17A, SNORA21, SNORA24, SNORA26, SNORA64, SNORA78, SNORA7A, SNORA84, SNORD104, SNORD105, SNORD110, SNORD25, SNORD26, SNORD27, SNORD28, SNORD35B, SNORD42B, SNORD45C, SNORD49A,
SNORD49B, SNORD55, SNORD68, SNRNP25, SNRNP48, SNRPA, SNRPA1, SNRPC, SNRPD1, SNRPE, SNRPG, SNU13, SNX15, SNX5, SNX8, SOCS1, SOCS2, SOCS4, SOCS5, SON, SOX12, SPAG4, SPAG9, SPEN, SPG11,
SPHK1, SPHK2, SPNS1, SPOP, SPRED1, SPRYD4, SPTY2D1, SQLE, SRBD1, SRD5A1, SRD5A3, SRFBP1, SRM, SRP19, SRRM2, SRSF1, SRSF10, SRSF6, SRSF7, SSR1, SSR3, SSR4, ST13, ST3GAL1, ST6GAL1,
STAM, STARD7, STAT1, STAT3, STK10, STK25, STMN1, STT3A, STT3B, STX4, STYXL1, SUB1, SUGP2, SUGT1, SUMF1, SUPT16H, SUPT3H, SUPV3L1, SURF6, SYNCRIP, SYNRG, TADA1, TADA2A, TAF12, TAF1D,
TAF4B, TAF5L, TAF6L, TAF8, TAF9, TAGLN2, TAOK2, TARS1, TASOR, TASOR2, TATDN1, TATDN2, TBC1D13, TBC1D15, TBC1D17, TBC1D20, TBC1D22A, TBC1D25, TBC1D5, TBCB, TBCEL, TBK1, TBL1X, TCEANC, TCERG1,
TCF25, TCFL5, TCOF1, TDG, TEF, TELO2, TENT4A, TESK2, TEX10, TFAP4, TFB1M, TFB2M, TFDP2, TFIP11, TFRC, TGS1, THADA, THAP5, THAP7, THAP7-AS1, THEM4, THG1L, THNSL1, THOC1, THOC2,
THOC5, THOC6, THOP1, THUMPD2, THUMPD3, TIAL1, TIGD5, TIMELESS, TIMM10, TIMM13, TIMM21, TIMM22, TIMM44, TIMM8A, TIMM9, TIPARP, TLCD1, TLE3, TLE6, TM9SF1, TM9SF4, TMA16, TMCO6, TMED1, TMED5,
TMED7, TMEM109, TMEM116, TMEM131L, TMEM147, TMEM167B, TMEM185B, TMEM186, TMEM192, TMEM230, TMEM248, TMEM258, TMEM268, TMEM33, TMEM43, TMEM68, TMEM80, TMEM97, TNFAIP3, TNFRSF21, TNPO2, TOB2, TOGARAM1, TOMM20, TOMM22,
TOMM34, TOMM5, TOMM70, TOP1, TOP3A, TOR1A, TP53, TPD52L2, TPP2, TRA2B, TRAP1, TRAPPC4, TRAPPC6A, TRAPPC8, TRIB1, TRIM25, TRIM37, TRIM44, TRIM65, TRIM8, TRIP13, TRMO, TRMT1, TRMT10C, TRMT2A,
TRMT5, TRMT6, TRMT61A, TRMT61B, TRNT1, TRPC4AP, TRPM7, TRUB2, TSACC, TSC2, TSEN2, TSFM, TSLIG1, TSLIG3A, TSN, TSNAX, TSNAX-DISC1, TSPAN4, TSR1, TSTD2, TTC13, TTC21B, TTC27, TTC3, TTC33,
TTC9C, TTF2, TTI2, TTLL11, TUBA1B, TUBA1C, TUBB4B, TUG1, TUT1, TXLNA, TXLNG, TXN, TXNDC16, TXNDC5, TXNDC9, TXNIP, TXNL4A, U2AF1, U2AF2, U2SURP, UBA1, UBA52, UBA6, UBAC1, UBALD1,
UBAP2, UBAP2L, UBE2B, UBE2D2, UBE2D3, UBE2F, UBE2G1, UBE2G2, UBE2Q1, UBE2S, UBE2V2, UBE3D, UBFD1, UBIAD1, UBN1, UBQLN1, UBQLN4, UBR5, UBTD1, UBXN1, UCHL3, UCK2, UCKL1, UCP2, UFSP1,
UFSP2, ULK3, UMPS, UNG, UPF2, UQCC1, UQCC2, UQCC5, URB1, URB2, URGCP, USO1, USP1, USP14, USP2, USP28, USP3, USP31, USP36, USP37, USP4, USP49, USP9X, USPL1, UTP11,
UTP14A, UTP15, UTP18, UTP20, UTP23, UTP25, UTP3, UTP4, UXT, VAC14, VDAC2, VGF, VMA21, VMA22, VMAC, VMP1, VPS11, VPS16, VPS18, VPS26C, VPS29, VPS33A, VPS50, VPS8, VRK1,
WARS2, WASHC4, WDHD1, WDR12, WDR26, WDR3, WDR35, WDR36, WDR4, WDR43, WDR62, WDR74, WDR75, WDR77, WDR81, WDR89, WEE1, WIPI1, WRAP53, WTAP, XBP1, XPNPEP3, XPO1, XPO4, XPO5,
XPO6, XPOT, XRCC5, XRN2, XXYLT1, XYLB, YARS1, YBX1, YBX3, YDJC, YIPF3, YPEL1, YPEL5, YTHDF1, YWHAE, ZBTB10, ZBTB11, ZBTB14, ZBTB24, ZBTB25, ZBTB35, ZBTB37, ZBTB40, ZBTB49, ZC3H10,
ZC3H11A, ZC3H15, ZCCHC7, ZCWPW1, ZFAND5, ZFAT, ZFP36L2, ZFP91, ZFP91-CNTF, ZFR, ZFYVE27, ZMAT1, ZMAT3, ZNF142, ZNF146, ZNF202, ZNF263, ZNF280C, ZNF280D, ZNF292, ZNF3, ZNF318, ZNF335, ZNF33B, ZNF341,
ZNF367, ZNF438, ZNF451, ZNF460, ZNF507, ZNF565, ZNF566, ZNF593, ZNF598, ZNF628, ZNF644, ZNF706, ZNF771, ZNF783, ZNF815P, ZNFX1, ZNHIT6, ZNRD2, ZNRF2, ZNRF3, ZSCAN2, ZWILCH, ZZZ3
